arrhythmogenic right ventricular dysplasia 9
Caenorhabditis elegans, Alliance of Genome Resources disease annotations

An arrhythmogenic right ventricular dysplasia that has material basis in heterozygous mutations in the PKP2 gene on chromosome 12p11.

Identifier: DOID:0110077
Synonyms: arrhythmogenic right ventricular cardiomyopathy 9; arrhythmogenic right ventricular cardiomyopathy, type 9; ARVC9; ARVD9; familial arrhythmogenic right ventricular dysplasia 9
Parent terms: is a arrhythmogenic right ventricular cardiomyopathy; is a autosomal dominant disease
Evidence codes: IEA electronic annotation

Associated genes (1):
- jac-1 (Fibronectin type-III domain-containing protein;Juxtamembrane domain-associated catenin): implicated via orthology, IEA based on PKP2 (Hsa)
